Disease: corneal dystrophy
Species: Homo sapiens
Database: GenCC gene-disease validity submissions
Identifier: MONDO:0018102

Genes (1):
- SPARCL1 (SPARC like 1): limited (autosomal dominant, PanelApp Australia) PMID:39169229
